# SUCCINIC ACID

Organism: Homo sapiens
Source: Probes & Drugs

Targets (6):
- ALDH5A1 (aldehyde dehydrogenase 5 family member A1): inhibitor
- ALKBH5 (alkB homolog 5, RNA demethylase): biochemical pActivity 4.52
- EGLN1 (egl-9 family hypoxia inducible factor 1): biochemical pActivity 4.8
- LMNA (lamin A/C): biochemical pActivity 6.5
- NAHY: biochemical pActivity 4.09
- SUCNR1 (succinate receptor 1): agonist; biochemical pActivity 4.7; cellular pActivity 4.8
